Gene list: PMC4587865-13148 2015 138 MOESM1 ESM.xlsx-MCF12A DOWN-Gene Symbol
Species: Homo sapiens
Database: Enrichr library Rummagene signatures
Study: PMC4587865
Set type: gene sets mined from supplementary tables of open-access papers
Resource: https://rummagene.com/

Labelled down (1171):
ABCA8, ABCA9, ABCB7, ABCC2, ABCF2, ABCF2-H2BK1, ABHD4, ABI3BP, ABLIM3, ABRAXAS1, ACADSB, ACOX3, ACSM5, ADAM12, ADAMTS2, ADGRA3, ADGRF4, ADGRL3, ADNP, ADSS1, AFAP1L1, AGAP1, AGK, AGO4, AGPAT3,
AGPAT4, AGPAT5, AGPS, AGT, AHI1, AHNAK, AHNAK2, AK2, AKAP7, AKR1C1, AKR1C2, AKR1C3, AKR1C4, ALDH3A1, ALDH3A2, ALDH3B1, ALG10, ALG10B, AMPH, ANAPC5, ANGPT1, ANK3, ANKRD10, ANKRD13C, ANKRD28,
ANKRD50, ANKS1B, ANPEP, ANTXR1, AOX1, AP5M1, APOOL, APPBP2, ARHGAP24, ARHGEF9, ARID2, ARID5B, ARL15, ARL2, ARL4D, ARL6IP5, ARMC8, ARMCX3, ARRDC3, ARSK, AS3MT, ASB9, ASF1A, ASPH, ASS1,
ASXL3, ATAD2B, ATF6, ATG10, ATG5, ATL1, ATL3, ATMIN, ATOH8, ATP11A, ATP1A2, ATP2B4, ATP5MC3, ATP7A, ATP8A1, ATRX, ATXN3, AXIN2, AZI2, BACH2, BAZ2B, BBS1, BCL11A, BCL11B, BDH2,
BICRAL, BIVM, BLTP3B, BMF, BMPR2, BNC2, BOD1, BOD1L2, BRCC3, BTBD2, BTG1, C1RL, CA8, CADPS2, CALD1, CAMK2N1, CAPN6, CAPS2, CARD6, CARF, CASP1, CASTOR1, CAT, CBLL1, CBLL2,
CBX2, CBX4, CBX6, CC2D2A, CCAR1, CCBE1, CCDC125, CCDC169, CCDC18, CCDC32, CCDC50, CCDC80, CCDC85A, CCDC85B, CCN5, CCNG2, CCT6B, CD1D, CD24, CDC42EP1, CDH13, CDK12, CDKAL1, CDKN2C, CDON,
CDS1, CEP104, CEP112, CEP126, CEP128, CEP162, CEP350, CEP57L1, CEP70, CFAP263, CFAP44, CFAP46, CHCHD10, CHD2, CHN1, CHST1, CIBAR1, CILK1, CIRBP, CLASP1, CLHC1, CLIP4, CLMN, CLMP, CLYBL,
CMTR2, CNR1, CNTLN, CNTNAP1, CNTNAP3, CNTNAP3B, CNTNAP3C, COG5, COL28A1, COMMD1, COPG2, COPS8, COQ5, COX10, COX20, CPQ, CPS1, CPSF6, CREB1, CREBL2, CREG1, CRISPLD2, CRTAP, CRYZ, CRYZL1,
CSNK1A1, CSTF2T, CSTPP1, CTNNB1, CTPS2, CTSK, CUL4A, CUL5, CUX1, CXCR4, CYP2E1, DAB2, DCAF5, DCAF6, DCAF8, DCBLD1, DCLRE1C, DCTN4, DDI2, DDIT4, DDX1, DECR1, DENND1B, DENND5B, DENND6A,
DEPDC1B, DFFB, DGLUCY, DHX36, DIAPH2, DIAPH3, DICER1, DIS3L, DKK3, DLG5, DMRTA1, DNAAF2, DNAAF4, DNAAF9, DNAJB6, DNAJC1, DNAJC13, DOCK1, DOCK7, DOP1A, DPH5, DPY19L4, DPYD, DRC11, DRC8,
DSEL, DSTYK, DUSP10, DUSP19, DUSP2, DYNC2H1, DYNC2I1, DYNC2LI1, EBF3, ECH1, ECHDC3, EDEM2, EDN2, EDNRA, EEF1A1, EEF1A1P5, EEF1AKMT2, EFCAB7, EFNB2, EFNB3, EHBP1, EIF1, EIF2A, EIF4E2, EIF4E3,
EIF4G3, ELAC1, ELAVL2, ELL2, ELOVL5, ELP4, EML1, EML5, EMP1, ENO1, ENPP1, ENPP2, ENSA, ENY2, EPC2, EPHA3, EPHA4, EPHB6, EPHX2, ERCC4, ERCC8, ERMAP, ETS1, ETS2, EVL,
EXOC2, EXOC4, EXOC5, EXTL2, EYA4, EZH1, F8, FAHD1, FAIM, FAM117B, FAM120C, FAM13A, FAM20C, FAM76A, FAM76B, FANCF, FAP, FAR2, FARS2, FASN, FASTKD1, FASTKD2, FAT3, FAT4, FBLIM1,
FBLN1, FBRSL1, FBXL17, FBXL20, FBXL4, FBXO3, FBXO32, FBXO36, FEM1B, FGD4, FGF12, FH, FHIT, FIGN, FKBP5, FKBP7, FLOT2, FLRT2, FLRT3, FNBP1L, FOXF2, FOXO1, FOXO3, FOXP1, FPGT,
FRK, FRMD4A, FRS2, FUBP1, FUT8, FYCO1, G2E3, GAB1, GADD45G, GAMT, GAS2L3, GATAD1, GATAD2B, GBP1, GBP2, GBP3, GCNT1, GDAP1, GHR, GLIPR1, GLMP, GLUD1, GLUD2, GLUL, GMDS,
GOPC, GOSR1, GPALPP1, GPAM, GPC6, GPHN, GPM6B, GPNMB, GPR137B, GPX8, GRB10, GRIK2, GRINA, GRPEL2, GSPT2, GSR, GSTK1, GTF2H5, GTF2I, GTF2IRD2, GTF2IRD2B, GTF3C3, GTF3C5, GTPBP8, GUF1,
H1-0, H3-3A, H3-5, HADH, HADHA, HADHB, HAPSTR1, HARS2, HCFC2, HDAC4, HDAC8, HEG1, HELQ, HELZ, HERPUD2, HFE, HIBADH, HIP1, HIPK2, HIRA, HIRIP3, HK2, HLF, HMG20A, HMGB1,
HMGN5, HMOX1, HNRNPA0, HNRNPA1, HNRNPA1L2, HNRNPA1L3, HNRNPD, HNRNPDL, HNRNPH1, HOOK3, HOXA7, HRCT1, HS1BP3, HS6ST3, HSD17B1, HSPD1, HSPG2, HYCC2, ID3, IDH1, IFT74, IFT81, IFTAP, IGBP1, IGBP1C,
IGF1R, IGFBP4, IGSF8, IKZF2, IL17RC, IL18R1, IL1R1, IL20RB, IL31RA, IL7, IMMP2L, IMPA2, INO80D, IRAK1BP1, IRF6, IRX3, IRX5, ITGA4, ITPR2, JAKMIP2, JAZF1, JDP2, JHY, JOSD2, JPH2,
KANSL1L, KAT8, KATNAL2, KCNB1, KCNMA1, KCTD21, KDM4B, KIAA0232, KIAA0586, KIAA1549, KIF11, KIF22, KIFAP3, KLF12, KLF13, KLF7, KLF9, KLHDC10, KLHL24, KLHL9, KMT2E, KRABD5, KRCC1, KRT10, KYAT3,
LACTB, LACTB2, LAMB1, LAMC1, LAMTOR3, LCA5, LCORL, LDAH, LEAP2, LEO1, LEPR, LETMD1, LGALS8, LIFR, LIX1L, LMF1, LMLN, LMNB1, LNPK, LOX, LPAR6, LPIN1, LPP, LRBA, LRCH3,
LRFN4, LRIG2, LRIG3, LRRC23, LRRC58, LRRC8B, LRRFIP1, LRRK2, LUC7L, LYRM7, LYST, MACROD1, MAF, MAGI1, MALT1, MAML3, MAMLD1, MANEA, MAOA, MAP1B, MAP2, MAP2K5, MAP2K6, MAP3K2, MAP3K20,
MAP4K4, MAPK6, MAPRE3, MARCKS, MAT2B, MATCAP2, MATR3, MAVS, MBD5, MBNL1, MBNL2, MBTD1, MCAM, MCTP1, ME1, MEAK7, MECOM, MEF2C, MEGF6, MEGF8, MEIS1, METAP1D, METTL2A, METTL2B, MEX3C,
MGAT4B, MGMT, MGST1, MICU1, MIOS, MIPOL1, MITF, MKI67, MKKS, MKS1, MLLT10, MME, MMP14, MMP28, MMP7, MNDA, MOB3B, MORF4L2, MOXD1, MPDZ, MPZL1, MRPL1, MRPL30, MRPL58, MRPS15,
MRTFB, MT-ND6, MTA3, MTAP, MTDH, MTERF2, MTFR1L, MTMR11, MTMR2, MTMR6, MTR, MTRES1, MTSS1, MTUS1, MYCBP2, MYH10, MYL9, N4BP2L2, NAGLU, NAIP, NALCN, NAV2, NBN, NCOA2, NDUFB8,
NEBL, NEDD9, NEK1, NEK3, NEXN, NFE2L2, NFIA, NFIB, NFIC, NFIX, NFYB, NKAIN2, NLN, NME5, NNT, NOTCH1, NPHP1, NPHP3, NPR3, NRCAM, NREP, NSUN4, NUB1, NUBPL, NUCKS1,
NUDT12, NUDT16, NUDT18, NUPR1, NXPE3, OBSL1, ODF2L, OLFML3, ONECUT2, ORMDL1, OSBPL5, OSER1, OXR1, PABIR3, PABPC5, PABPN1, PACRGL, PAFAH1B1, PALLD, PAM, PAN2, PAPOLG, PARD3B, PARM1, PARPBP,
PATZ1, PBK, PC, PCBD2, PCBP2, PCCA, PCDH18, PCDH9, PCDHB10, PCDHB14, PCDHB6, PCDHB9, PCDHGC3, PCF11, PCMTD1, PDCD4, PDE4DIP, PDGFD, PDK4, PDSS2, PEA15, PECR, PELI2, PEX11A, PEX11B,
PF4, PF4V1, PFKM, PGAP4, PGGT1B, PHACTR2, PHC3, PHF14, PHF19, PHIP, PHKB, PI4K2B, PIAS1, PIBF1, PIGK, PIK3CA, PIK3R1, PIKFYVE, PIP4P2, PIR, PJVK, PKIB, PKIG, PLAC8, PLCL1,
PLEKHA2, PLPP3, PNPLA3, POGZ, POLI, POLK, POLR1D, POLR2L, POLR3C, PPA2, PPARA, PPARGC1A, PPIA, PPIP5K2, PPP1CB, PPP1R3B, PPP2R2B, PPP2R5C, PPP3CB, PPP4R3B, PRDM2, PRKAG1, PRKAR1A, PRKCA, PRKCD,
PRNP, PROS1, PRPF18, PRPF38B, PTBP2, PTCD2, PTCH1, PTGER2, PTMA, PTPN18, PTPRB, PTPRN2, PURB, PUS10, PXDC1, PXK, PYHIN1, PYROXD1, PYROXD2, QKI, QRSL1, R3HDM2, RAB26, RAB2A, RAB31,
RABGAP1, RABGAP1L, RABGGTB, RACK1, RAD50, RALGPS2, RAMP1, RAN, RANBP6, RAP2A, RAPH1, RASL11B, RBAK, RBFOX2, RBM15, RBM27, RBM3, RBM43, RBMS3, RBMX, RCAN3, RCOR3, RCSD1, RDH11, RECK,
REEP5, REPIN1, RETSAT, REV3L, RFLNB, RGS5, RHOB, RHOBTB3, RHOT1, RHOU, RIOX2, RNF14, RNF146, RNF170, RNF213, RNPC3, ROR1, ROS1, RPGRIP1L, RPL37, RPL7, RPS14, RPS23, RPS6KA3, RPUSD3,
RREB1, RSBN1, RSPO2, RSRC1, RSU1, RUFY2, RUNX2, RWDD3, SAMTOR, SAP30, SCAF11, SCFD2, SCNN1A, SCPEP1, SDC1, SDC3, SDHAF4, SEC22C, SEC62, SELENBP1, SELENOP, SEMA3C, SEMA5A, SEMA6D, SEPSECS,
SERGEF, SERPINA5, SESN3, SESTD1, SFXN1, SGCB, SGCE, SGMS1, SH3BGRL, SH3BP2, SIKE1, SKIC3, SKP2, SLC16A14, SLC16A7, SLC18A2, SLC22A3, SLC24A1, SLC25A11, SLC25A12, SLC25A24, SLC25A43, SLC33A1, SLC35B4, SLC35D1,
SLC35D2, SLC37A2, SLC38A1, SLC38A6, SLC41A2, SLC44A1, SLC4A7, SLC67A2, SLC6A15, SLC7A11, SLC7A5, SLC9D1, SLITRK5, SLITRK6, SMAD1, SMAD6, SMARCA2, SMARCB1, SMARCD2, SMARCD3, SMIM14, SMIM7, SMPDL3A, SMYD2, SNAPC3,
SNCAIP, SNRPN, SNTB2, SNURF, SOAT1, SOCS5, SORD, SORT1, SOS2, SOX4, SPACDR, SPATA20, SPATA6, SPATA9, SPATS2L, SPOCD1, SPOCK3, SPPL2C, SPTLC3, SREK1IP1, SRI, SRPX, SRR, SRSF1, SRSF10,
SRSF3, SRSF5, SSBP2, SSH2, ST3GAL1, STAG2, STAT5B, STAT6, STAU2, STRBP, STX8, STXBP4, STXBP5, SUCLG2, SULT1E1, SUOX, SUPT3H, SYNCRIP, SYNJ2BP, SYNPO2, SYT15, SYT15B, SYT8, TAGLN, TANC2,
TAS2R10, TATDN3, TBC1D1, TBC1D15, TBC1D16, TBC1D19, TBC1D32, TBC1D5, TBC1D8B, TBC1D9, TBCEL, TBCK, TBX18, TBX3, TCAF1, TCAIM, TCEA2, TCEAL1, TCF25, TCF4, TCF7L2, TDRD3, TFAP2A, TFCP2L1, TFDP2,
TGFB1I1, TGFBR3, THAP2, THBD, THNSL2, THRA, TIA1, TIAL1, TIMP3, TIPRL, TKT, TLL1, TM4SF1, TMEM106B, TMEM107, TMEM126A, TMEM135, TMEM167B, TMEM17, TMEM218, TMEM242, TMEM245, TMEM254, TMEM267, TMEM43,
TMEM63A, TMEM67, TMEM70, TMLHE, TMOD2, TMPO, TMTC1, TNC, TNIK, TNKS, TNNI2, TNPO1, TNPO2, TNRC6B, TNRC6C, TNS2, TNS3, TOB2, TOGARAM1, TOGARAM2, TOP2B, TOR1AIP2, TPGS1, TPM1, TPM2,
TPM4, TRAM1L1, TRAPPC6A, TRAPPC9, TRIM13, TRIM16, TRIM16L, TRIM29, TRIM37, TRIM69, TRIM7, TRMT10B, TRMT1L, TRMT9B, TRPC1, TSC22D3, TSEN15, TSHZ1, TTC12, TTC3, TTC7A, TTC9C, TTLL1, TTPAL, TUBB,
TUBGCP3, TUG1, TUSC3, TUT4, TXNDC16, TXNRD1, UAP1L1, UBA7, UBL3, UBL4A, UBR5, UBXN2B, UFL1, ULK2, ULK4, UNC5C, UPRT, UQCC1, UQCRB, UQCRC2, USP13, USP24, USP33, USP4, USP47,
USP6NL, UST, UTP23, VANGL1, VAPA, VASN, VAV3, VCPIP1, VCPKMT, VGLL3, VPS13B, VPS41, VPS54, VSIR, VTI1A, VWDE, WARS2, WASHC3, WASHC4, WDFY3, WDR3, WDR41, WDR59, WDR82, WIPF1,
WNK1, WWOX, XRN1, ZBED3, ZBTB1, ZBTB16, ZBTB18, ZBTB20, ZBTB3, ZBTB45, ZBTB47, ZBTB6, ZC2HC1A, ZC4H2, ZCCHC14, ZEB1, ZEB2, ZFHX4, ZFP36L2, ZFYVE26, ZHX1, ZHX3, ZKSCAN1, ZMIZ1, ZMYM4,
ZMYM6, ZNF107, ZNF112, ZNF117, ZNF12, ZNF124, ZNF136, ZNF148, ZNF189, ZNF208, ZNF25, ZNF250, ZNF260, ZNF277, ZNF280D, ZNF287, ZNF3, ZNF385B, ZNF397, ZNF462, ZNF490, ZNF512B, ZNF532, ZNF566, ZNF595,
ZNF605, ZNF608, ZNF618, ZNF652, ZNF655, ZNF670, ZNF708, ZNF716, ZNF718, ZNF726, ZNF728, ZNF729, ZNF732, ZNF770, ZNF827, ZNF880, ZNF90, ZNF91, ZNF99, ZYX, ZZZ3
